# PMC10279693-41389 2023 477 MOESM2 ESM.xlsx-N MYC-WDR5-DMSO-overlap Peaks a-Unnamed 14 MYC

Organism: Homo sapiens
Source: Enrichr library Rummagene transcription factors
Set type: gene sets mined from supplementary tables of open-access papers
Resource: https://rummagene.com/

Genes (1225):
AASDH, AATF, ABCA1, ABCA3, ABCB6, ABCC4, ABCF1, ABHD10, ABHD17A, ACACA, ACAD9, ACAP2, ACLY, ACSF2, ACTG1, ACVR2A, ACYP1, ACYP2, ADAT3, ADCK1, ADK, AEBP2, AEN, AFF4, AGAP1,
AGBL3, AGK, AGPAT5, AGTPBP1, AHCY, AIP, AK2, AKAP10, AKIRIN2, AKR1A1, AKT3, ALDH3A2, ALDOB, ALOX5AP, AMDHD1, AMDHD2, ANKIB1, ANKRD17, ANKRD28, ANKRD33B, ANKRD37, ANKRD40, ANKRD60, ANP32B, AP1S1,
AP3M2, AP4M1, AP5Z1, APEX1, APOLD1, APRT, ARFGAP2, ARFGEF2, ARHGAP18, ARHGAP23, ARHGAP42, ARHGDIA, ARHGEF10, ARIH1, ARL2, ARMC5, ARNT2, ASAP1, ATAD2, ATAD2B, ATF4, ATG14, ATL2, ATL3, ATOH7,
ATP2A1, ATP5F1E, ATP5F1EP2, ATP6V0B, ATP6V0D1, ATP6V0E2, ATP6V1E1, ATP8B1, ATR, ATXN2, AZIN1, BATF3, BCL2L1, BDH1, BHLHE41, BIVM, BLOC1S1, BLOC1S5, BLOC1S6, BMAL2, BMS1, BOD1, BOD1L2, BOLA1, BORA,
BORCS5, BRCA2, BRD2, BRIX1, BRMS1L, BRSK2, BRWD1, BTBD7, BYSL, C1QL1, C1QTNF2, C2CD5, C5, CACNA2D1, CACNB2, CACYBP, CALU, CAMK2N1, CAMSAP1, CAMSAP2, CAND1, CAP1, CARMIL3, CARNMT1, CASP2,
CBR1, CBX6, CBX8, CC2D2A, CCAR1, CCDC124, CCDC126, CCDC15, CCDC169, CCDC33, CCDC43, CCNI, CCNL1, CCNT1, CCR10, CCR7, CCSER1, CCT4, CCT7, CCT8, CD151, CD164, CD2AP, CDC16, CDC42,
CDC42BPA, CDC5L, CDC7, CDCA7, CDIP1, CDK10, CDK4, CDK5RAP3, CDK7, CDKL3, CDKN2C, CENPF, CENPM, CENPS, CENPS-CORT, CEP162, CEP41, CERS6, CFAP20, CHAF1A, CHAMP1, CHEK1, CHN1, CHRAC1, CIART,
CIB1, CIPC, CISD2, CITED2, CIZ1, CKAP2, CKS1B, CLCN6, CLCN7, CLMP, CLN3, CLPB, CLSPN, CLTC, CMC1, CNIH3, CNOT2, CNPPD1, CNPY3, CNTD1, CNTLN, COA4, COA7, COBLL1, COIL,
COL14A1, COL25A1, COLEC11, COMMD4, COMMD8, COMMD9, COPS6, COPS7A, COQ8A, COX10, COX11, CPEB1, CPN2, CPNE1, CPNE8, CRBN, CREBRF, CRELD1, CRY1, CSNK1D, CSNK1E, CSTF3, CTHRC1, CTIF, CTU1,
CUL5, CUL9, CUTA, CYB561A3, CYP1B1, CYP24A1, CYP2R1, CYP2U1, CYREN, CYRIB, CYTH1, DARS2, DBP, DCBLD2, DCLRE1C, DDI2, DDIT4, DDX11, DDX11L8, DDX12P, DDX17, DDX19B, DDX25, DDX39B, DDX3X,
DDX42, DDX5, DDX59, DEF6, DEK, DEPDC1, DEPDC1B, DEPDC5, DEPDC7, DERA, DFFA, DGKE, DHDDS, DHRS7, DHX15, DHX35, DHX36, DHX40, DHX8, DHX9, DICER1, DIO3, DKC1, DLG1, DMAC2L,
DNAAF5, DNAJB12, DNAJB9, DNAJC6, DNAJC8, DNLZ, DNM1L, DNMT1, DNPH1, DOLK, DPY30, DSTYK, DUS3L, DUSP1, DUSP14, DUSP3, DYNC1H1, DYRK3, E2F2, E2F3, E2F5, E2F6, EBF1, EEA1, EEF1A1,
EEF1A1P5, EEF1G, EEF2, EFNA3, EFNA5, EFNB2, EFTUD2, EIF2B1, EIF2B3, EIF3B, EIF3D, EIF3M, EIF4A2, EIF4E, EIF4E2, EIF4E3, EIF4EBP1, EIF4G1, EIF4G3, EIF4H, EIF5A2, ELAC1, ELAVL3, ELF1, ELK4,
ELP6, ENAH, ENOX1, EOGT, EPB41L2, EPC1, EPC2, EPHB3, EPOP, ERC1, ERCC1, ERCC6L, ERH, ERP29, EVI5, EXD1, EZH1, EZH2, FABP5, FABP5P3, FADS1, FAF1, FAHD1, FAM171A1, FAM174C,
FAM181B, FAM216A, FAM229A, FANCA, FANCC, FANCL, FASN, FASTKD4, FBLN1, FBRSL1, FBXL20, FBXL4, FBXO31, FBXO36, FBXO5, FBXW2, FBXW8, FDXACB1, FDXR, FEM1B, FGD2, FGFR1OP2, FHL2, FLCN, FMC1,
FMC1-LUC7L2, FMNL3, FNIP1, FOXK1, FOXK2, FOXRED2, FSCN1, G3BP2, G6PC3, GAA, GABPB1, GALK1, GALNT14, GALNT16, GALNT17, GAPDH, GATM, GBX2, GDI2, GEMIN7, GET4, GGA1, GGT7, GIGYF1, GJC1,
GLIS2, GLO1, GLRX2, GLYR1, GMNN, GNGT2, GNL1, GORASP2, GPATCH2, GPC1, GPD2, GPR150, GPR180, GRB7, GRIA2, GRIK3, GRK4, GRN, GSE1, GTF2A1, GTF2H1, GTF3A, GTF3C3, GTF3C4, GUCY1A2,
H3-3A, H3-5, HACE1, HBP1, HDAC2, HELQ, HEMK2, HERC3, HES6, HEXA, HIF1A, HILPDA, HIRIP3, HLCS, HLF, HLTF, HMGB1, HMGCL, HMGN1, HMGN2, HMGXB4, HMOX2, HNF4G, HNRNPA0, HNRNPA1,
HNRNPA1L2, HNRNPA1L3, HNRNPA2B1, HNRNPA3, HNRNPDL, HNRNPF, HNRNPH3, HNRNPR, HOXA7, HOXC13, HOXD3, HR, HS6ST1, HSPA4, HSPA9, HSPBAP1, ID3, IFFO2, IFRD1, IFT140, ILF3, IMMP2L, IMMT, INAFM2, ING3,
ING5, INSIG1, INTS7, IPO7, IQCH, IRS1, IST1, ITPRID2, IVNS1ABP, JADE2, JPH1, JUN, KANSL1, KANSL2, KAT5, KAT7, KATNAL1, KBTBD3, KBTBD7, KCNC1, KCNH1, KCNH2, KCNH4, KCNJ12, KCNJ18,
KCTD20, KCTD3, KDM3A, KDM4C, KEAP1, KHSRP, KIAA0753, KIF18B, KIF23, KIF26B, KIF27, KIF2A, KLF9, KLHL11, KLHL12, KLHL31, KLRG2, KMT2A, KPNA2, KPNA3, KPNA4, KPNB1, LACC1, LACTB2, LAMP1,
LARP1, LARP1B, LASP1, LDHB, LHFPL3, LHX6, LINGO2, LMNB1, LMX1A, LNPK, LPL, LPO, LRFN2, LRR1, LRRC10B, LRRC34, LRRC61, LSM2, LSM3, LTO1, LUC7L2, LUC7L3, LYRM2, MAB21L1, MAK16,
MANBA, MANEA, MAP3K5, MAP7D1, MAPDA, MAPRE2, MAPT, MARCHF8, MARK1, MATR3, MBNL1, MBTD1, MCCC2, MCM3, MCM4, MCOLN1, ME3, MED13, METAP1D, METTL2A, METTL2B, MEX3B, MEX3D, MFAP3L, MFF,
MFSD1, MGA, MGST2, MIDN, MIS18BP1, MLH1, MLH3, MLLT1, MLLT10, MOGAT1, MORF4L1, MPHOSPH6, MPHOSPH9, MPZL1, MRC2, MRE11, MRPL17, MRPL27, MRPL48, MRPL58, MRPS10, MRPS15, MRPS35, MRPS5, MSH5,
MSL2, MSRB1, MTA2, MTARC1, MTCH1, MTCH2, MTF1, N4BP2, NAB2, NACA, NADK2, NANP, NAPEPLD, NCAM1, NCBP1, NCOA5, NCOR2, NDUFC1, NDUFS6, NDUFS7, NDUFV3, NEFL, NEFM, NEK3, NEMP1,
NEMP2, NETO1, NEURL2, NEXMIF, NFATC3, NFE2L1, NFIB, NFKB1, NFX1, NIM1K, NKX6-1, NLN, NME1-NME2, NME2, NME2P1, NME6, NOC3L, NOL11, NOL4, NOL8, NPL, NPM1, NPTX2, NR1D1, NR1D2,
NR6A1, NRP2, NSD2, NSMAF, NT5DC3, NTN3, NUAK2, NUCLEOLIN, NUDCD3, NUDT9, NUMBL, NUP155, NUP205, NUP35, NUP42, ODAD4, ODC1, OGT, OLA1, OPCML, OSBPL1A, OTUD3, OTUD7A, P3H4, PAIP2B,
PAN2, PAQR7, PARP16, PBK, PC, PCCB, PCDH1, PCED1A, PDE7A, PDHB, PDP1, PEPD, PER1, PET117, PGR, PGRMC2, PHF20, PHYHIPL, PI4K2B, PI4KA, PICALM, PIEZO1, PIK3R3, PIMREG, PINX1,
PIP4P1, PLA2G1B, PLCG1, PLEC, PLEKHA6, PLEKHG4, PLEKHJ1, PLIN2, PLOD2, PLPPR1, PLXND1, PMEPA1, PMS1, PMVK, PNP, PNPO, POC1B, POGLUT3, POLE3, POLE4, POLR1D, POLR3A, POLR3C, POT1, POU2F1,
POU3F1, POU4F2, PPFIA4, PPIB, PPIP5K2, PPM1B, PPM1D, PPM1L, PPP1R15B, PPP1R3B, PPP1R3E, PPP2R2A, PPP2R3C, PPP3CA, PPP4R3A, PPT1, PRAF2, PRAM1, PRCC, PRCD, PRDM13, PRKAG2, PRKAR1A, PRKAR1B, PRMT2,
PROCA1, PRPF38B, PRPF39, PRR14, PRRC2A, PRSS12, PSD, PSME3, PSTK, PTAR1, PTBP1, PTDSS2, PTMA, PTPDC1, PTPN4, PTPRF, PTPRS, PUM1, PUM2, PURA, PURG, PVR, PYCR1, PYCR2, PYY,
PYY3, QRSL1, QSER1, RAB29, RAB39A, RAB3GAP2, RAB4A, RABEP1, RACK1, RAD51C, RAD51D, RAD9A, RAD9B, RALGAPB, RALGDS, RAMP2, RAP1GDS1, RAP2B, RAPGEFL1, RASA3, RASL11B, RBBP4, RBBP6, RBL1, RBM19,
RBM33, RBM39, RBPJL, RBX1, RC3H2, RCBTB1, RCOR3, RELN, REPIN1, REXO4, RFC1, RFC4, RGMB, RGS2, RHBDD1, RHEB, RHOBTB3, RHOU, RIC3, RIMBP2, RIOK2, RIPPLY2, RITA1, RMDN1, RMI1,
RMP64, RNASEH2B, RNF130, RNF182, RNF19B, RNF2, RNF227, RNF32, RNF4, RNH1, RNPS1, ROBO2, RPA2, RPIA, RPL10A, RPL11, RPL12, RPL13, RPL15, RPL17, RPL18, RPL19, RPL23, RPL23A, RPL24,
RPL26, RPL26L1, RPL27, RPL29, RPL3, RPL31, RPL32, RPL34, RPL35A, RPL36, RPL37, RPL37A, RPL37AP8, RPL38, RPL39, RPL39L, RPL4, RPL5, RPL6, RPL7, RPL7A, RPL7L1, RPL9, RPP25, RPP38,
RPS10, RPS14, RPS15, RPS15A, RPS18, RPS19, RPS2, RPS24, RPS27A, RPS27L, RPS3, RPS3A, RPS4X, RPS6, RPS7, RRAGC, RRAGD, RRM2, RRN3, RRN3P2, RRP15, RRP1B, RRS1, RSAD1, RSBN1L,
RTTN, RUBCN, RXRB, RYR1, S100PBP, SAE1, SARM1, SAYSD1, SBK1, SCAF11, SCAPER, SCARB2, SCHIP1, SCLY, SCPEP1, SCRT1, SCYL3, SDC1, SDR39U1, SEC14L1, SEC61B, SECISBP2, SEH1L, SELENOH, SELENOO,
SEMA4C, SEMA6D, SENP3, SENP6, SEPHS2, SEPTIN7, SEPTIN9, SERBP1, SERTAD4, SETD7, SF3B3, SF3B5, SFN, SFSWAP, SGO1, SH2B1, SIRAL1, SIX2, SLBP, SLC22A4, SLC25A13, SLC25A36, SLC25A46, SLC29A1, SLC2A1,
SLC32A1, SLC33A1, SLC33A2, SLC35A4, SLC35A5, SLC35B1, SLC35B2, SLC37A4, SLC38A1, SLC39A1, SLC4A2, SLC4A8, SLC60A2, SLC61A1, SLC6A15, SLC7A5, SLC9B2, SMAD2, SMAD5, SMARCE1, SMG1, SMIM7, SMUG1, SMYD2, SNAI1,
SNRNP35, SNRPA, SNRPB, SNRPC, SNRPE, SNX11, SNX12, SNX30, SOCS5, SOD1, SOX12, SOX9, SP3, SP8, SP9, SPAG4, SPEN, SPG11, SPHK1, SPINDOC, SPNS1, SPOP, SQSTM1, SREBF1, SREK1,
SRF, SRM, SRSF1, SRSF11, SRSF2, SRSF6, SRSF7, SSC5D, ST8SIA3, STAC, STAG1, STAG3, STARD13, STARD7, STK25, STMP1, STOM, STON2, STT3B, STX11, STX4, STXBP1, SUB1, SUMF1, SUPT3H,
SUPV3L1, SVEP1, SYNPO2L, SYNRG, SYT14, SZRD1, TAF4B, TAF6L, TAF9, TANC2, TAOK2, TARS3, TASOR2, TBC1D15, TBC1D5, TBCA, TBCB, TBCD, TBX20, TCF12, TCOF1, TCP11L1, TDG, TEF, TEX10,
TEX22, TEX30, TFAP4, TFR2, TGOLN2, THAP1, THNSL1, THUMPD2, THUMPD3, TICAM1, TIGD2, TIMCC, TIMELESS, TM2D3, TM7SF3, TM9SF1, TMBIM4, TMED1, TMEM102, TMEM131L, TMEM14B, TMEM14C, TMEM14DP, TMEM14EP, TMEM17,
TMEM185B, TMEM229A, TMEM237, TMEM68, TMEM94, TMEM97, TMEM9B, TMPO, TNFRSF21, TOE1, TOMM20, TOP3A, TOX2, TP53RK, TPP2, TPTEP2-CSNK1E, TRA2B, TRAPPC2L, TRDMT1, TRHDE, TRIM37, TRIM44, TRIM67, TRIM71, TRMO,
TRPC4AP, TRPM7, TSC1, TSEN54, TSLIG3B, TSR1, TSR3, TTC21B, TTI1, TTLL11, TTLL9, TUBA1B, TUBB, TUG1, TUSC3, TXLNA, TXN, TXNRD3, U2SURP, UBAP2, UBAP2L, UBE2I, UBE2Q1, UBR2, UBR5,
UBXN1, UBXN8, UCP2, UGP2, UGT8, UIMC1, ULK3, UNC79, UNG, UQCC2, UQCC3, USH1G, USP1, USP14, USP37, USP39, USP4, UTP11, VCAN, VDAC1, VDAC2, VKORC1, VPS35, VPS36, VPS45,
VPS50, VRK1, VWA8, WAC, WARS2, WASHC2A, WASHC2C, WASHC5, WASL, WDR17, WDR5, WDR59, WDR81, WIPI1, WNK3, WNT10A, XRN2, XXYLT1, YPEL1, YTHDF1, YTHDF2, YWHAB, YWHAE, YWHAZ, ZBTB25,
ZBTB35, ZBTB40, ZC3H11A, ZC3H11B, ZC3H15, ZC3H8, ZCCHC12, ZCCHC18, ZCCHC7, ZCWPW1, ZFP30, ZFP36L2, ZFP62, ZFP64, ZFP90, ZFYVE27, ZMAT1, ZMPSTE24, ZNF18, ZNF250, ZNF267, ZNF280C, ZNF280D, ZNF292, ZNF318,
ZNF32, ZNF326, ZNF335, ZNF462, ZNF486, ZNF503, ZNF506, ZNF507, ZNF557, ZNF558, ZNF566, ZNF580, ZNF668, ZNF679, ZNF687, ZNF704, ZNF706, ZNF722, ZNF735, ZNF768, ZNF800, ZNF836, ZNF841, ZSCAN20, ZZZ3

Study: PMC10279693
